Phenotype: acid pH resistance: decreased
Species: Saccharomyces cerevisiae S288C
Database: Saccharomyces Genome Database phenotype annotations
Description: The level of resistance to acidic pH.
Child terms with annotated genes: acid pH resistance: decreased (boric acid) (117); acid pH resistance: decreased (propionic acid) (268); acid pH resistance: decreased (hydrogen chloride) (26); acid pH resistance: decreased (acetate) (1); acid pH resistance: decreased (acetic acid) (14); acid pH resistance: decreased (sorbic acid) (3); acid pH resistance: decreased (phosphoric acid) (2); acid pH resistance: decreased (benzoic acid) (1)
Further genes annotated only to more specific terms: 384

Genes whose perturbation gives this phenotype (55):
- SPI1 (Spi1p): null, classical genetics, weak acids (phenotype tested under 60 mM acetic acid, 20 mM , slow growth due to an extended lag phase PMID:16980434
- GAL4 (galactose-responsive transcription factor GAL4): overexpression, systematic mutation set, pH 4, exacerbates toxicity PMID:27693355
- VPH2 (Vph2p): overexpression, systematic mutation set, pH 4, exacerbates toxicity PMID:27693355
- DIA4 (putative serine--tRNA ligase DIA4): null, homozygous diploid, systematic mutation set, pH 3.0; moderate growth defect PMID:16729036
- PPZ1 (salt homeostasis regulator): overexpression, systematic mutation set, pH 4, exacerbates toxicity PMID:27693355
- FKH1 (forkhead family transcription factor FKH1): overexpression, systematic mutation set, pH 4, exacerbates toxicity PMID:27693355
- SHE4 (She4p): null, homozygous diploid, systematic mutation set, pH 3.0; moderate growth defect PMID:16729036
- YOL036W (uncharacterized protein): overexpression, systematic mutation set, pH 4, exacerbates toxicity PMID:27693355
- VPS9 (guanine nucleotide exchange factor VPS9): null, homozygous diploid, systematic mutation set, pH 3.0; strong growth defect PMID:16729036
- SLT2 (mitogen-activated serine/threonine-protein kinase SLT2): null, classical genetics, pH 3.0 PMID:16087742; null, homozygous diploid, systematic mutation set, pH 3.0; strong growth defect PMID:16729036
- MID1 (Mid1p): null, classical genetics, pH 2.8 PMID:16087742
- VPS51 (Vps51p): null, homozygous diploid, systematic mutation set, pH 3.0; moderate growth defect PMID:16729036
- ARP5 (actin-related protein ARP5): null, homozygous diploid, systematic mutation set, pH 3.0; moderate growth defect PMID:16729036
- RHO1 (Rho family GTPase RHO1): conditional, classical genetics, pH 3.0 PMID:16087742
- VPS52 (Vps52p): null, homozygous diploid, systematic mutation set, pH 3.0; moderate growth defect PMID:16729036
- NHX1 (bifunctional K:H/Na:H antiporter NHX1): null, classical genetics, pH 2.7 PMID:15635088
- SKN7 (kinase-regulated stress-responsive transcription factor SKN7): overexpression, systematic mutation set, pH 4, exacerbates toxicity PMID:27693355
- ATP15 (F1F0 ATP synthase subunit epsilon): overexpression, classical genetics, low pH (pH 2.3), decreased growth rate with reduced biomass PMID:37919660
- YCR087C-A (uncharacterized protein): reduction of function, systematic mutation set, pH 4 PMID:34663920
- PPZ2 (salt homeostasis regulator): overexpression, systematic mutation set, pH 4, exacerbates toxicity PMID:27693355
- UBI4 (ubiquitin): null, classical genetics, sensitive to stress, including low pH (pH2.4) PMID:40992376
- BIK1 (Bik1p): overexpression, systematic mutation set, pH 4, exacerbates toxicity PMID:27693355
- WHI4 (Whi4p): overexpression, systematic mutation set, pH 4, exacerbates toxicity PMID:27693355
- POP2 (CCR4-NOT core DEDD family RNase subunit POP2): null, homozygous diploid, systematic mutation set, pH 3.0; moderate growth defect PMID:16729036
- RFC4 (replication factor C subunit 4): overexpression, systematic mutation set, pH 4, exacerbates toxicity PMID:27693355
- VMA21 (Vma21p): reduction of function, classical genetics, pH 5.5 PMID:35287545
- SMP1 (Smp1p): overexpression, systematic mutation set, pH 4, exacerbates toxicity PMID:27693355
- SAC1 (phosphatidylinositol-3-phosphatase SAC1): null, homozygous diploid, systematic mutation set, pH 3.0; strong growth defect PMID:16729036
- FEN2 (Fen2p): null, homozygous diploid, systematic mutation set, pH 3.0; strong growth defect PMID:16729036
- SWF1 (palmitoyltransferase SWF1): null, homozygous diploid, systematic mutation set, pH 3.0; strong growth defect PMID:16729036
- YAP1802 (Yap1802p): overexpression, systematic mutation set, pH 4, exacerbates toxicity PMID:27693355
- NSG2 (Nsg2p): reduction of function, systematic mutation set, pH 4 PMID:34663920
- BUD27 (prefoldin-like protein): null, homozygous diploid, systematic mutation set, pH 3.0; moderate growth defect PMID:16729036
- ELO2 (fatty acid elongase ELO2): overexpression, systematic mutation set, pH 4, exacerbates toxicity PMID:27693355
- NFI1 (SUMO ligase NFI1): overexpression, systematic mutation set, pH 4, exacerbates toxicity PMID:27693355
- CSG2 (mannosylinositol phosphorylceramide synthase regulatory subunit): null, homozygous diploid, systematic mutation set, pH 3.0; strong growth defect PMID:16729036; null, classical genetics, low pH hypersensitivity; strong growth defect on YPD plates buffered to pH 3.5, 3.0 and 2.5 with gly PMID:32612142
- MTC6 (Mtc6p): overexpression, systematic mutation set, pH 4, exacerbates toxicity PMID:27693355
- RGD1 (GTPase-activating protein RGD1): null, classical genetics, pH 2.8 PMID:16087742
- SRL3 (DNA-binding protein SRL3): overexpression, systematic mutation set, pH 4, exacerbates toxicity PMID:27693355
- MHP1 (Mhp1p): overexpression, systematic mutation set, pH 4, exacerbates toxicity PMID:27693355
- CCH1 (calcium channel protein CCH1): null, classical genetics, pH 2.8 PMID:16087742
- BCK1 (mitogen-activated protein kinase kinase kinase BCK1): null, classical genetics, pH 3.0 PMID:16087742; null, homozygous diploid, systematic mutation set, pH 3.0; moderate growth defect PMID:16729036
- SLG1 (Slg1p): null, classical genetics, pH 2.8 PMID:16087742
- PFU1 (Pfu1p): overexpression, systematic mutation set, pH 4, exacerbates toxicity PMID:27693355
- RPH1 (Rph1p): overexpression, systematic mutation set, pH 4, exacerbates toxicity PMID:27693355
- RPL15B (60S ribosomal protein eL15 RPL15B): overexpression, systematic mutation set, pH 4, exacerbates toxicity PMID:27693355
- ATS1 (Ats1p): null, homozygous diploid, systematic mutation set, pH 3.0; moderate growth defect PMID:16729036
- SUR1 (mannosylinositol phosphorylceramide synthase catalytic subunit SUR1): null, classical genetics, low pH hypersensitivity; strong growth defect on YPD plates buffered to pH 3.5, 3.0 and 2.5 with gly PMID:32612142
- SKI6 (exosome non-catalytic core subunit SKI6): overexpression, systematic mutation set, pH 4, exacerbates toxicity PMID:27693355
- BIM1 (microtubule-binding protein BIM1): overexpression, systematic mutation set, pH 4, exacerbates toxicity PMID:27693355; reduction of function, systematic mutation set, pH 4 PMID:34663920
- KIP3 (tubulin-dependent ATPase KIP3): overexpression, systematic mutation set, pH 4, exacerbates toxicity PMID:27693355
- MYO2 (myosin 2): overexpression, systematic mutation set, pH 4, exacerbates toxicity PMID:27693355
- AIM46 (Aim46p): overexpression, systematic mutation set, pH 4, exacerbates toxicity PMID:27693355
- SIT4 (type 2A-related serine/threonine-protein phosphatase SIT4): null, homozygous diploid, systematic mutation set, pH 3.0; moderate growth defect PMID:16729036
- CIS3 (Cis3p): null, classical genetics, low pH (pH 3.0) PMID:18278564
